rectal abscess
Homo sapiens, Harmonizome dataset HPO Gene-Disease Associations

A collection of pus in the area of the rectum. (Human Phenotype Ontology, HP_0005224)

Link: http://compbio.charite.de/hpoweb/showterm?id=HP:0005224
Set type: phenotype
Association: gene-phenotype associations by mapping disease genes to disease phenotypes
Measurement: association by data aggregation

Genes (7):
- CYBA (cytochrome b-245 alpha chain)
- CYBB (cytochrome b-245 beta chain)
- IL10RB (interleukin 10 receptor subunit beta)
- ITGB2 (integrin subunit beta 2)
- NCF1 (neutrophil cytosolic factor 1)
- NCF2 (neutrophil cytosolic factor 2)
- VANGL1 (VANGL planar cell polarity protein 1)
